Transcription factor: HOXD1 (homeobox D1)
Species: Homo sapiens
Database: TFLink, small- and large-scale evidence

Targets (58):
ACAD11, AKT2, AP1AR, APBB3, ATG4C, ATP11B, C2CD5, CAMKK1, CCM2, CD44, CLIP2, DAPL1, DENND5A, DLD, DOCK4, EMC4, FRRS1, GLIPR1L2, GPR151, IGHV3-16, ISCA1, ITGB1, LAMA4, LANCL2, LIG3,
MFAP4, MROH1, MYBPHL, NDRG1, NOD2, NUP93, OXCT1, PLCB1, PPP1R17, PSMA4, PTBP2, R3HDM1, RFC1, RUSC1, SCARF1, SDC3, SIAH1, SLC11A2, SLC26A9, SMG5, SP1, SPAG6, SPDYA, SPTBN2, TAS2R13,
TBCD, TIAM2, TLN1, TRMU, TSPO, UBA5, UCP3, ZRANB3
